# reading disorder

Organism: Rattus norvegicus
Source: Alliance of Genome Resources disease annotations
Evidence codes: IEA electronic annotation

A learning disability involing difficulty reading resulting primarily from neurological factors which affect any part of the reading process.

Associated genes (1):
- Cntnap2 (contactin associated protein 2): implicated via orthology, IEA based on CNTNAP2 (Hsa)

Further genes annotated to more specific terms (8):
Dcdc2a, Dclk1, Dclk2, Dnaaf4, Drd4, Foxp2, Orai1, Stim1

Identifier: DOID:13365
Synonyms: reading disorders
Parent terms: is a learning disability
Child terms with annotated genes: dyslexia (8)
